GO term: steroid biosynthetic process
Species: Macaca mulatta
Database: Gene Ontology annotations
Description: The chemical reactions and pathways resulting in the formation of steroids, compounds with a 1,2,cyclopentanoperhydrophenanthrene nucleus; includes de novo formation and steroid interconversion by modification.
Identifier: GO:0006694
Synonyms: steroid anabolism; steroid biosynthesis; steroid formation; steroid synthesis; steroidogenesis
Parent terms: is a steroid metabolic process; is a lipid biosynthetic process
Child terms with annotated genes: sterol biosynthetic process (24); vitamin D biosynthetic process (3); testosterone biosynthetic process (3); steroid hormone biosynthetic process (23)
Aspect: biological process
Evidence codes: IBA biological aspect of ancestor; IEA electronic annotation

Genes annotated directly (4):
- FDXR (ferredoxin reductase): involved in, IBA
- HSD17B3 (hydroxysteroid 17-beta dehydrogenase 3): involved in, IBA
- HSD3B1 (hydroxy-delta-5-steroid dehydrogenase, 3 beta- and steroid delta-isomerase 1): involved in, IBA; IEA
- STAR (steroidogenic acute regulatory protein): involved in, IEA; IBA

Genes annotated directly: involved in, IEA (10):
- CYP21A2 (cytochrome P450 family 21 subfamily A member 2)
- FDFT1 (farnesyl-diphosphate farnesyltransferase 1)
- HSD17B7 (hydroxysteroid 17-beta dehydrogenase 7)
- HSD3B2 (hydroxy-delta-5-steroid dehydrogenase, 3 beta- and steroid delta-isomerase 2)
- HSD3B7 (hydroxy-delta-5-steroid dehydrogenase, 3 beta- and steroid delta-isomerase 7)
- LOC720399
- LSS (lanosterol synthase)
- NSDHL (NAD(P) dependent 3-beta-hydroxysteroid dehydrogenase NSDHL)
- SDR42E1 (short chain dehydrogenase/reductase family 42E, member 1)
- SDR42E2 (short chain dehydrogenase/reductase family 42E, member 2)

Further genes annotated to more specific terms (41):
AKR1C1, ARV1, CACNA1H, CH25H, CYP11A1, CYP11B1, CYP11B2, CYP17A1, CYP19A1, CYP27A1, CYP27B1, CYP2R1, DHCR24, DHCR7, FAXDC2, G6PD, HMGCR, HMGCS1, HSD17B1, HSD17B12, HSD17B2, HSD17B6, HSD17B8, IDI1, INSIG1,
INSIG2, LBR, LOC699486, LOC711440, MED1, MSMO1, MVD, MVK, PMVK, RDH8, SC5D, SQLE, SRD5A1, SRD5A2, TM7SF2, TSPO
